Conus bayani: curated Gene Ontology annotations
Source: UniProt-GOA
Evidence codes: EXP inferred from experiment

extracellular region (cellular component, GO:0005576)
- P0DTJ7 (Conotoxin ba14a): located in, EXP PMID:33916793
- P0DTJ3 (Conopressin-conophysin): located in, EXP PMID:33916793
- P0DTJ8 (Conotoxin ba-2281): located in, EXP PMID:33916793
- P0DTJ5 (Conotoxin ba5b): located in, EXP PMID:33916793
- P0DTJ9 (Conotoxin ba1890.8): located in, EXP PMID:33916793
- P0DTJ6 (Conotoxin ba9a): located in, EXP PMID:33916793
- P0DTJ4 (Conotoxin ba3a): located in, EXP PMID:33916793
- P0DTJ2 (Conopressin-conophysin): located in, EXP PMID:33916793
